Gene list: TLG2
Species: Saccharomyces cerevisiae
Database: YeastEnrichr library PPI Hubs BioGRID 2018
Set type: interaction partners of the named gene

Genes (65):
CCR4, YPT1, PSG1, FATE1, ATG23, ERP2, SAR1, BZZ1, KTR4, SIT4, TLG2, EHT1, PTM1, AKR1, VTI1, SSO1, YPT31, YIP3, RPO21, PEP3, BTN2, SNC2, KTR3, MNN5, PMP2,
GOS1, SST2, DDI1, ARF1, STV1, SEC17, TVP38, GAS4, PEP1, GET3, KTR1, DPM1, NAB2, GNT1, VPS45, ATG8, YKT6, CCDC155, ATG9, TVP23, ATG27, DHH1, SNA4, GTT1, STX4,
YPT52, PUF3, VPS54, VPS53, GVP36, TRS31, SEC4, TPK1, KRE2, TVP15, RPN3, TVP18, YPT32, VMA6, TLG1
